Set: r2 part of principal trigeminal sensory nucleus
Species: Mus musculus
Database: Enrichr library Allen Brain Atlas
Set type: genes expressed above or below the brain average in a brain structure
Resource: http://www.brain-map.org/

Up-regulated or higher (301):
Pglyrp2, Fam234a, Dis3l, Xaf1, Zbtb12, Clec5a, Lzts2, Serpinb12, Prmt7, Cdk1, Nop10, REG1B, S100a3, Krtdap, Agr2, C11ORF63, Pthlh, Nr1d2, Kcnj13, Prkaa1, Cldnd2, Esyt1, Marveld3, Bpifb2, Gemin7,
Vegfd, Dscc1, Colec10, Tex9, Ca7, Acoxl, Prdm15, Glp2r, Tsen15, Tgif1, Gen1, Fam8a1, Tspo2, Plekha2, Atp1b4, SLCO1A2, Rorc, Ipo11, Abhd3, Arl9, Mtap, Ddt, Ccr1, Pcdhb11, Ifna4,
Lypd5, Txk, Ppp3r2, Lss, Pwwp3b, Slc10a5, Cops7b, Tdrd9, Sec14l3, Ghrl, Spp1, Nrm, Guca2a, Calcb, Mfng, Acmsd, Commd5, Has3, Cfl1, Plcd4, KIAA1614, Zfp553, ZNF454, Thg1l, C14ORF37,
Lrp2bp, Adsl, Nectin4, Ankrd29, Batf3, Tsfm, Isl2, Zswim1, Tmem167, Inmt, Pvalb, Emx2, Pappa, Abhd16b, Faf1, Hoxc5, C6ORF120, Mtrr, Pde1c, Zfp354c, Septin10, Gpr82, Unc119b, Prkcq, Bpifc,
Gk, Acrbp, Spaca4, Eif4ebp3, Ldlrad3, Erich1, Mmgt1, Fli1, Nhlrc3, Btbd16, Srgap1, Poc1b, Mab21l2, Hoga1, Pkn3, Slc16a11, Dok7, Rhbdd3, Usp36, Adap2, Plod2, Wfdc9, Ubqlnl, Chst9, Irak3,
Inhbb, Fgf18, Phldb2, Top1mt, Adss1, Tiparp, Hapln4, Cd300lb, Prx, Jpt2, Nog, Myo1g, Arl13b, Ank1, Parp12, Tmem240, Traf3ip3, Hpn, L3mbtl4, Dmp1, Fbxo36, Ankrd35, LOC102723545, Gp2, Anxa4,
Ackr5, Rsf1, Lyzl1, C10ORF107, Gas2, Barx1, Pstk, Tfpi2, Zcwpw2, Vamp1, Xpnpep2, Adamts14, Hars1, Ubap1, Irag2, Egfl8, Hccs, Ccl20, Txnip, Gdf2, Pcdhgb5, Plk4, Slmap, Daam2, Jmy,
Kazald1, Mcat, Rab10, Rnaseh2a, Mto1, Fdxacb1, Rnf216, Cdhr3, Cops9, Pals1, Scrt1, Slc9a4, Cenpq, Adam30, Dnai1, Polg2, Mstn, Renbp, Cgrrf1, Cldn17, Ano7, Zfp622, Samd4, Rab38, Mei1,
Ndufs6, Tesmin, Fitm2, Otop2, Cdh15, Fhip2a, Zdhhc1, Fgd4, Gdap2, Ptpmt1, Dcaf5, C9ORF171, Gjb1, Nsmce4a, Sdr9c7, Iqub, Siglecl1, Zfp41, Ccdc14, Fstl1, Il18r1, Rilp, Coq10a, Ccdc18, Pkib,
Atp8b1, Grin2d, Nol10, Ptbp1, Srpra, Nacc2, Nup42, LOC728637, Fbln2, Kctd18, H2aj, C5ORF28, Sim1, Atp1a4, Slc25a15, Mocos, Cblc, Wfdc8, Hif1an, Rnf183, Pear1, Ms4a8a, Or4k2, Dnm2, Pfdn4,
Mnat1, Ppy, Prox2, Atpsckmt, Tnni2, Cntnap4, Hmgxb4, Ccdc120, Hapln1, Pkd2l1, Il12rb2, Osbpl6, Rassf10, Tuft1, C5ORF45, Iqcf5, Tlx1, Ino80c, Tmprss7, Dok3, Syce2, ZNF226, Ppp1r27, Slc12a2, Irf1,
Kank4, Nr6a1, Spata20, Myom2, Fap, Zmat1, Serpina7, Sec13, Irx2, Cd164l2, Pde3a, Akap7, Tsen2, Pkhd1, Apoh, Qrsl1, Slc45a3, Iqsec3, Socs4, S1pr2, Prap1, Spdef, Anxa9, Cox15, Gucy2f,
Itgb1bp2

Down-regulated or lower (300):
Ramp2, Mmp13, Atg9b, Adam10, Rfx1, Cdk15, Zfp512b, Pou5f2, Leng1, Tnfsf15, Aatf, Ate1, C11ORF96, Ankrd6, Grp, Clcnkb, Gtf2i, Mmp16, Sox12, Tbc1d10c, Ipo5, Zfp319, Sgsm2, Pias2, LOC100506944,
Myl12b, Txn2, Lhfpl4, Aspm, Nt5dc1, Mcfd2, Tspan11, Mageb16, Mrpl50, Cdkn2c, Mnx1, Ankrd39, Htatip2, Smarca1, Ccdc97, Txndc17, Nxph1, Morn1, Kpna7, Khsrp, Grid1, Parvb, Gad2, Gpr19, Irf8,
Tmed3, Nup205, Grik5, Foxl1, Papln, Lin9, Rhbdd1, Dcaf15, Zdhhc22, Il7r, Sox11, Adh4, Grip1, Casr, Donson, Pja2, Zdhhc12, Gata3, Wipi2, Slc22a23, Scn2b, Copz1, Cdh11, Il1rapl1, Pitx2,
ZNF707, Lingo2, Slc10a1, Pcdhga11, Phf8, Lrtm1, Pcdhga10, Rimklb, Ppp1r14c, Agap2, Pkd1l1, Bcl3, Nudcd1, Rrp15, Cd300c, Rbbp9, Tmem50a, Mospd2, Hspa2, Grb2, Jund, Mcm4, Gjb3, Map3k12, Fam76a,
Ntrk2, Trim10, Lrrc8d, Xbp1, Cdca4, C6ORF141, Prkacb, Elovl6, Psapl1, Rfc1, Ucn3, Ostm1, Stag2, Scn2a, Madd, Zfp593, Stard3nl, Ndufb10, Gap43, Opn4, Gapt, Pcsk4, Eeig1, Fads2, Urm1,
Fam117b, Xirp2, Kcna4, Cacna1h, Plekhm3, Vldlr, Mex3d, Tlr9, Glt1d1, Birc3, Cacna1e, C2ORF82, Asb4, Rcor2, Galr2, Otx1, Erp29, Usp4, Aass, Exoc3, Fmnl3, Ccr10, Spcs2, Rcn1, Rps6ka4,
Timp2, Map3k8, Rapgefl1, Ldha, Pkhd1l1, Plcb3, Rpap3, Col6a6, Tet2, Ascl1, Ark2c, Cd300lg, Hcfc1, Lcn12, Prrc2b, Lrrc7, Dohh, Rtkn2, Nt5dc3, Adgrf1, Klkb1, Rfx3, Ldb1, Ccnd1, Os9,
Or4k1, RSPH3, Postn, Stx1a, Ube2k, C9ORF142, Trub2, Slc6a7, Susd2, Trim8, Tmed1, Pnrc2, Cbll1, Ptx3, Vip, Gpc3, Qtgal, Kat8, Ehd2, Hspa12b, Sprn, Tmem74, Zfp628, Cgref1, Rtl5,
LGALS9B, Afm, Pou2f3, Pgrmc1, Fxyd6, Rnf114, Akna, St8sia3, Cd2ap, Mpzl1, Lsp1, Spock3, Tnfsf18, Tmem176b, Snca, Csmd3, Prmt2, Phf7, Cacna2d1, Srebf2, Map3k2, Kcnmb1, Hoxc6, Tmem132d, Gria1,
Rpl35, Dppa2, Pdyn, Tube1, Haus2, Cdh10, Sp4, Neurl4, Ebi3, KIAA1024L, C6ORF62, Lepr, Rnf151, Prok2, Tac2, Lin7c, Msh5, Wdr4, Onecut1, Nipal3, 4933427D14Rik, Thap2, Omp, Pdzrn4, T,
Flrt1, Mlana, Fosb, Gucy1b1, Slc1a3, Actn1, Celf4, Zfp462, Slc22a15, Zw10, Rpl30, Cxcr4, Asnsd1, Jam2, Pms1, Dapk2, Acvr2b, Lmod3, Ttpal, Zfyve16, Rgma, Or4k5, Mvp, Sfxn1, Phka1,
Btf3l4, Syt10, Dedd2, Vamp2, Gpa33, Psd, Camk1, Pcca, Trim27, Spaca3, Cxadr, ZNF804B, Xkr9, Spred3, Clic1, Pdcd1, LOC730159, Cpne8, Pik3ip1, Trub1, Hpcal4, Rprm, Calb1, Tm4sf5, Creb3l1
